microRNA set: RP11-418J17.1
Species: Homo sapiens
Database: miEAA, NPInter mature

microRNAs (2):
- hsa-miR-106a-3p
- hsa-miR-874-3p
